Organism: Caenorhabditis elegans
Source: WormEnrichr library GO Biological Process AutoRIF Predicted zscore
Set type: genes predicted for the term from their co-expression with genes already linked to it

Genes (200):
T09B9.1, unc-59, ogt-1, apr-1, fbxa-153, Y57G11C.33, mei-1, hmp-2, baz-2, C17H11.2, F38B7.3, spg-20, mif-3, F31A3.5, K04C1.2, C05C10.5, dpff-1, ska-1, bath-43, cdk-4, mdt-28, nhr-4, lsy-22, C33A11.2, lat-1,
ergo-1, coh-1, mdt-8, peli-1, sor-1, ZK484.3, pos-1, meg-3, C02F12.8, F12F6.1, vab-1, pie-1, F48F7.6, dmd-9, zer-1, C50B6.3, orc-4, nhr-71, C05D9.7, C49C3.6, jmjd-2, ccz-1, mtm-3, cam-1, F54D5.5,
otub-4, usp-46, rbr-2, F52D10.2, daf-19, hst-6, xpo-1, sli-1, atg-13, meg-1, spn-4, pkn-1, hrpa-1, ssup-72, W05H9.2, K09E3.7, amx-1, atg-18, brf-1, C09E7.4, snx-27, tbp-1, mdt-27, ced-9, bed-1,
let-526, mrg-1, vps-39, tag-266, hel-1, swan-2, Y50D4C.6, lin-54, T05H4.11, csk-1, pqn-51, nyn-2, dscc-1, sam-4, K04G7.1, unc-84, mis-12, aph-1, epg-7, unc-71, rnp-1, fbxc-51, unc-40, ekl-5, lag-1,
sop-2, supr-1, panl-3, cdc-25.2, dpy-27, sup-17, EEED8.15, pbrm-1, dpy-28, cbp-1, sur-2, pqe-1, nfyb-1, zipt-11, mcm-7, mys-1, ced-4, pig-1, tres-1, swsn-7, cic-1, R09F10.3, sorf-1, ceh-58, tbx-36,
nhr-256, cdc-14, ZC53.1, F36D4.5, pcn-1, chdp-1, mvb-12, dpy-21, wnk-1, bath-9, F58B3.6, ztf-8, magi-1, jhdm-1, dcap-2, swsn-4, efn-4, mafr-1, cls-3, meg-2, gon-4, tam-1, psf-3, attf-2, gsp-2,
cnt-2, ZK829.9, tba-1, noca-1, aap-1, lsd-1, cdl-1, K10C3.4, cfp-1, trpp-9, inx-7, zen-4, picc-1, mes-4, gfl-1, fsn-1, mbk-2, nfya-1, grp-1, T26A5.6, zyg-11, bet-2, ekl-4, csb-1, sdc-1,
egl-27, nhr-20, swan-1, F54D10.5, blos-9, trcs-2, asd-1, mig-38, tol-1, pho-5, inx-3, pqn-65, hmg-1.2, F31B9.3, spat-3, T23F11.4, ing-3, htz-1, efl-1, M01E5.3, smk-1, R07E4.5, daf-1, F48A11.4, F26A1.1

Set: regulation of macroautophagy (GO:0016241)
